Gene set: MP:0001273 decreased metastatic potential
Species: Mus musculus
Database: Enrichr library MGI Mammalian Phenotype 2017
Set type: genes associated with a phenotype

Genes (21):
Anxa1, Atf3, Cxcr2, Cybb, Fbln5, Fos, Fut7, Id1, Ifngr1, Il1a, Il1b, Jam3, Lyst, Mgat5, Plau, Pld1, Rhoj, Sell, Stab2, Stat6, Vegfd
